Organism: Homo sapiens
Source: ChEA3, ARCHS4 co-expression library
Content: the 300 genes whose expression follows the factor's most closely across public RNA-seq samples

Co-expressed genes (300):
COL1A1 CD248 MXRA8 LOXL1 CKAP4 COL6A1 COL6A2 EFEMP2 LOX EHD2 LOXL2 COL5A1 SERPINH1 PXDN GAS6 EMILIN1 MRC2 COL1A2 ADGRA2 VASN PARVA TAGLN RCN3 PCOLCE MMP2
FKBP10 COL6A3 FSTL1 CAVIN1 TRAM2 MRGPRF FBN1 MYL9 EXT1 TIMP2 SCARF2 COL12A1 WNT5B PDGFRB GREM1 COL16A1 LTBP2 ITGA11 SYDE1 VEGFC ZNF469 CDH11 TWIST2 FN1 ACTN1
CD151 NID2 QSOX1 FRMD6 TPM4 P3H3 TGFB1I1 RRBP1 MYO1C THY1 BGN ADAMTS2 CALU GALNT5 SPARC SSC5D IGFBP4 MICAL2 MFGE8 NIBAN2 PLOD1 CEMIP LAMB2 FBLN5 CCDC80
SH3PXD2A BMP1 PDLIM7 CALD1 MMP14 GPX8 ALDH1L2 APCDD1L PRRX2 RECK MYLK PTK7 ATP8B1 GPC1 HEG1 CTHRC1 LAMC1 TPM2 ADAM33 FBLN2 CLMP ITGB1 FOXF1 THBS2 NDST1
EVC KANK2 CHPF2 HDLBP CDC42EP1 COL4A2 ADAMTS12 CCN1 DDR2 PRRX1 BDKRB2 FKBP9 PODN MYOF PAMR1 DKK3 RRAS NT5E LASP1 KDELR3 PCDHGB5 CRIM1 LRP1 ECM1 BCAR1
LTBP1 FOXD1 STC2 AFAP1 ADAMTSL1 RHBDF1 COL5A2 ITGBL1 TEAD3 LRRC15 SEC61A1 FOXL1 SH3BP4 FAM114A1 RAB11FIP5 MARVELD1 GPR176 TMEM119 MXRA5 FBLIM1 PLXNB2 ARHGAP23 TGFBI CDC42EP5 CNOT12
GNA11 NFATC4 ITGB5 KIRREL1 CHPF LMO7 SLC12A4 KDELR2 TWSG1 RAI14 P3H1 MYH9 IGFBP5 ANTXR1 NFIC LPAR1 CLIC4 GALNT10 GNG12 CAVIN3 MXRA7 SLC39A7 RHOC CCN2 SORBS3
FGF5 CAPN2 LIMA1 ABL1 DLC1 CYB5R3 P4HB SEPTIN11 POSTN SNAI2 LAMB1 SMTN SDF4 PALLD SH3GL1 WNT5A SERINC2 ARHGEF17 AEBP1 SLIT3 ARSJ CHRM2 COL3A1 FZD2 COPZ2
THBS1 AMOTL2 NBL1 TSPAN4 CYBRD1 MVP NHERF2 CAPNS1 TMEM214 IGFBP7 OSMR LRP10 TRNP1 P4HA2 MEGF6 LGALS1 SLC39A13 MGAT4B PLIN3 POFUT2 TUBB6 NID1 JCAD RCN1 CPZ
FHL2 MARCHF4 C1R ADAMTS1 TMEM184B SMPD1 PXDC1 NTN4 ISLR MYO1D CCND1 CAPN5 ACTA2 CSRP1 ACTN4 EVA1B ATP2B4 DAP PALM2AKAP2 ELN TAX1BP3 INF2 ERGIC1 IGFBP6 FLNA
SNX33 AKT1S1 PRSS23 FLNC WDR1 ADAM9 SULF1 NFIX LAYN DAB2 CCN4 DAPK3 CERCAM B3GNT9 PLBD2 TNFRSF11B NGF GLIS2 PCDH18 OXTR FERMT2 FOXC2 CAV1 ACKR4 IRS1
SHC1 GIPC1 PVR PLOD3 CD81 IL1R1 KDELR1 TRIOBP ITGA5 ECE1 OSR2 TEAD1 TOR4A TNC ANGPTL2 FBLN1 PHLDA3 ZC3H7B MFAP5 RAB23 SEPTIN9 LARP6 TBX3 TNFRSF12A LAMA4

Transcription factor: CREB3L1 (cAMP responsive element binding protein 3 like 1)
